Organism: Arabidopsis thaliana
Source: Gene Ontology annotations
Aspect: molecular function
Evidence codes: IDA direct assay

Genes annotated directly (1):
- IPK1 (inositol-pentakisphosphate 2-kinase 1): enables, IDA PMID:16107538

GO term: inositol-1,3,4,6-tetrakisphosphate 2-kinase activity
Catalysis of the reaction: 1D-myo-inositol 1,3,4,6-tetrakisphosphate + ATP = 1D-myo-inositol 1,2,3,4,6-pentakisphosphate + ADP + H+.
Identifier: GO:0102731
Synonyms: D-myo-inositol (1,3,4,6)-tetrakisphosphate 2-kinase activity
Parent terms: is a inositol tetrakisphosphate kinase activity
